COV644
Homo sapiens, Harmonizome dataset CCLE Cell Line Gene Mutation Profiles

cell line derived from ovary (Cancer Cell Line Encyclopedia)

Set type: cell line
Association: gene-cell line associations by mutation of gene in cell line
Measurement: gene mutation by hybrid capture sequencing

Genes (89):
- ACACA (acetyl-CoA carboxylase alpha)
- ADAM28 (ADAM metallopeptidase domain 28)
- AKAP12 (A-kinase anchoring protein 12)
- AKAP9 (A-kinase anchoring protein 9)
- ALPK1 (alpha kinase 1)
- ALPK2 (alpha kinase 2)
- ATP8B1 (ATPase phospholipid transporting 8B1)
- AXL (AXL receptor tyrosine kinase)
- BCR (BCR activator of RhoGEF and GTPase)
- BIRC6 (baculoviral IAP repeat containing 6)
- BMP2K (BMP2 inducible kinase)
- BMP4 (bone morphogenetic protein 4)
- CCDC50 (coiled-coil domain containing 50)
- CDK10 (cyclin dependent kinase 10)
- CDK11B (cyclin dependent kinase 11B)
- CEP43 (centrosomal protein 43)
- CILK1 (ciliogenesis associated kinase 1)
- CLTC (clathrin heavy chain)
- CLTCL1 (clathrin heavy chain like 1)
- CNTN6 (contactin 6)
- CYP1B1 (cytochrome P450 family 1 subfamily B member 1)
- DDR2 (discoidin domain receptor tyrosine kinase 2)
- E2F1 (E2F transcription factor 1)
- EP300 (EP300 lysine acetyltransferase)
- EPHA5 (EPH receptor A5)
- EPHB6 (EPH receptor B6)
- ERCC5 (ERCC excision repair 5, endonuclease)
- ETV1 (ETS variant transcription factor 1)
- FGFR3 (fibroblast growth factor receptor 3)
- FLI1 (Fli-1 proto-oncogene, ETS transcription factor)
- FLT4 (fms related receptor tyrosine kinase 4)
- FN1 (fibronectin 1)
- GRIA3 (glutamate ionotropic receptor AMPA type subunit 3)
- GUCY2C (guanylate cyclase 2C)
- HNF1A (HNF1 homeobox A)
- ILK (integrin linked kinase)
- KAT6B (lysine acetyltransferase 6B)
- KLK7 (kallikrein related peptidase 7)
- LRP1 (LDL receptor related protein 1)
- MAML2 (mastermind like transcriptional coactivator 2)
- MAML3 (mastermind like transcriptional coactivator 3)
- MAP2K4 (mitogen-activated protein kinase kinase 4)
- MAP3K1 (mitogen-activated protein kinase kinase kinase 1)
- MAP3K14 (mitogen-activated protein kinase kinase kinase 14)
- MAPKAPK3 (MAPK activated protein kinase 3)
- MDM2 (MDM2 proto-oncogene)
- MECOM (MDS1 and EVI1 complex locus)
- MGA (MAX dimerization protein MGA)
- MYH11 (myosin heavy chain 11)
- NCAM1 (neural cell adhesion molecule 1)
- NCOA2 (nuclear receptor coactivator 2)
- NCOA3 (nuclear receptor coactivator 3)
- NEK4 (NIMA related kinase 4)
- NFIA (nuclear factor I A)
- NOTCH4 (notch receptor 4)
- NPM1 (nucleophosmin 1)
- NPR1 (natriuretic peptide receptor 1)
- NR1H2 (nuclear receptor subfamily 1 group H member 2)
- NUP214 (nucleoporin 214)
- OBSCN (obscurin, cytoskeletal calmodulin and titin-interacting RhoGEF)
- PAX3 (paired box 3)
- PGR (progesterone receptor)
- PIK3C2G (phosphatidylinositol-4-phosphate 3-kinase catalytic subunit type 2 gamma)
- PKN1 (protein kinase N1)
- PLCG2 (phospholipase C gamma 2)
- PNCK (pregnancy up-regulated nonubiquitous CaM kinase)
- PRKDC (protein kinase, DNA-activated, catalytic subunit)
- RECQL4 (RecQ like helicase 4)
- RIPK3 (receptor interacting serine/threonine kinase 3)
- RNASEL (ribonuclease L)
- RPS6KA4 (ribosomal protein S6 kinase A4)
- RPS6KA5 (ribosomal protein S6 kinase A5)
- RPS6KL1 (ribosomal protein S6 kinase like 1)
- RUNX1 (RUNX family transcription factor 1)
- SLC22A3 (solute carrier family 22 member 3)
- STK3 (serine/threonine kinase 3)
- STK31 (serine/threonine kinase 31)
- TEC (tec protein tyrosine kinase)
- TLK1 (tousled like kinase 1)
- TMEM123 (transmembrane protein 123)
- TNRC6B (trinucleotide repeat containing adaptor 6B)
- TP63 (tumor protein p63)
- TRIM33 (tripartite motif containing 33)
- TSC2 (TSC complex subunit 2)
- TSHR (thyroid stimulating hormone receptor)
- TTN (titin)
- URB2 (URB2 ribosome biogenesis homolog)
- WDHD1 (WD repeat and HMG-box DNA binding protein 1)
- ZMYM2 (zinc finger MYM-type containing 2)
